GO term: glucosamine-6-phosphate deaminase activity
Species: Xenopus laevis
Database: Gene Ontology annotations
Description: Catalysis of the reaction: D-glucosamine 6-phosphate + H2O = beta-D-fructose 6-phosphate + NH4.
Identifier: GO:0004342
Parent terms: is a deaminase activity
Aspect: molecular function
Evidence codes: IEA electronic annotation

Genes annotated directly (3):
- gnpda1.S (glucosamine-6-phosphate deaminase 1 S homeolog): enables, IEA
- gnpda1.L (glucosamine-6-phosphate deaminase 1 L homeolog): enables, IEA
- gnpda2.L (glucosamine-6-phosphate deaminase 2 L homeolog): enables, IEA
